Organism: Homo sapiens
Source: miEAA, miRPathDB GO Biological process mature

microRNAs (2):
hsa-miR-4472 hsa-miR-4447

microRNA set: negative regulation of DNA damage checkpoint
